# 16061661-Table1

Organism: Homo sapiens
Source: Harmonizome dataset GeneSigDB Published Gene Signatures
Set type: PubMedID
Association: gene-PubMedID associations by PubMedID of publication reporting gene signature
Measurement: association by data aggregation

Genes (87):
- AK4 (adenylate kinase 4)
- ARHGDIA (Rho GDP dissociation inhibitor alpha)
- ARHGDIB (Rho GDP dissociation inhibitor beta)
- ATF1 (activating transcription factor 1)
- AURKB (aurora kinase B)
- AXL (AXL receptor tyrosine kinase)
- BAX (BCL2 associated X, apoptosis regulator)
- BIRC5 (baculoviral IAP repeat containing 5)
- CASP4 (caspase 4)
- CCNA2 (cyclin A2)
- CCNB1 (cyclin B1)
- CD70 (CD70 molecule)
- CD74 (CD74 molecule)
- CDC25B (cell division cycle 25B)
- CDH6 (cadherin 6)
- CDK4 (cyclin dependent kinase 4)
- CKS1B (CDC28 protein kinase regulatory subunit 1B)
- CKS2 (CDC28 protein kinase regulatory subunit 2)
- COL8A1 (collagen type VIII alpha 1 chain)
- COPS5 (COP9 signalosome subunit 5)
- CREBBP (CREB binding lysine acetyltransferase)
- CREM (cAMP responsive element modulator)
- DSG2 (desmoglein 2)
- DTYMK (deoxythymidylate kinase)
- E2F1 (E2F transcription factor 1)
- EGFR (epidermal growth factor receptor)
- ETV4 (ETS variant transcription factor 4)
- FANCG (FA complementation group G)
- FN1 (fibronectin 1)
- FOSL1 (FOS like 1, AP-1 transcription factor subunit)
- GADD45A (growth arrest and DNA damage inducible alpha)
- GART (phosphoribosylglycinamide formyltransferase, phosphoribosylglycinamide synthetase, phosphoribosylaminoimidazole synthetase)
- GBP2 (guanylate binding protein 2)
- GEM (GTP binding protein overexpressed in skeletal muscle)
- GSS (glutathione synthetase)
- H4C15 (H4 clustered histone 15)
- HLA-DRA (major histocompatibility complex, class II, DR alpha)
- HRH1 (histamine receptor H1)
- IFRD1 (interferon related developmental regulator 1)
- IGFBP3 (insulin like growth factor binding protein 3)
- IGFBP6 (insulin like growth factor binding protein 6)
- IL15 (interleukin 15)
- KLF6 (KLF transcription factor 6)
- KRAS (KRas proto-oncogene, GTPase)
- KRT10 (keratin 10)
- KRT14 (keratin 14)
- KRT19 (keratin 19)
- KRT4 (keratin 4)
- LIF (LIF interleukin 6 family cytokine)
- LIG1 (DNA ligase 1)
- LRRC17 (leucine rich repeat containing 17)
- MCM2 (minichromosome maintenance complex component 2)
- MDM4 (MDM4 regulator of p53)
- MKI67 (marker of proliferation Ki-67)
- MMP7 (matrix metallopeptidase 7)
- MMP9 (matrix metallopeptidase 9)
- MT3 (metallothionein 3)
- MTHFD1 (methylenetetrahydrofolate dehydrogenase, cyclohydrolase and formyltetrahydrofolate synthetase 1)
- MX1 (MX dynamin like GTPase 1)
- MYBL2 (MYB proto-oncogene like 2)
- NEK2 (NIMA related kinase 2)
- PARP1 (poly(ADP-ribose) polymerase 1)
- PCDHGC3 (protocadherin gamma subfamily C, 3)
- PHB2 (prohibitin 2)
- PLK1 (polo like kinase 1)
- PPM1G (protein phosphatase, Mg2+/Mn2+ dependent 1G)
- PPP3CC (protein phosphatase 3 catalytic subunit gamma)
- PSMB9 (proteasome 20S subunit beta 9)
- RAD51 (RAD51 recombinase)
- RAD54L (RAD54 like)
- RGS3 (regulator of G protein signaling 3)
- RND3 (Rho family GTPase 3)
- RRM2 (ribonucleotide reductase regulatory subunit M2)
- SIVA1 (SIVA1 apoptosis inducing factor)
- SLK (STE20 like kinase)
- SMAD2 (SMAD family member 2)
- TIE1 (tyrosine kinase with immunoglobulin like and EGF like domains 1)
- TIMP1 (TIMP metallopeptidase inhibitor 1)
- TMEM41B (transmembrane protein 41B)
- TNFSF10 (TNF superfamily member 10)
- TOP2A (DNA topoisomerase II alpha)
- TRAM1 (translocation associated membrane protein 1)
- TRAP1 (TNF receptor associated protein 1)
- TYRO3 (TYRO3 protein tyrosine kinase)
- UGP2 (UDP-glucose pyrophosphorylase 2)
- UGT2B15 (UDP glucuronosyltransferase family 2 member B15)
- XDH (xanthine dehydrogenase)

Study: PMID:16061661
Link: http://genesigdb.org/genesigdb/signaturedetail.jsp?signatureId=16061661-Table1
